Noonan syndrome-like disorder with loose anagen hair
Xenopus tropicalis, Alliance of Genome Resources disease annotations

A RASopathy that is characterized by macrocephaly, high forehead, wide-set eyes or hypertelorism, palpebral ptosis, and low-set and posteriorly rotated ears, pluckable, sparse, thin and slow-growing hair, frequent congenital heart defects, darkly pigmented skin with eczema or ichthyosis, short stature and developmental delay.

Identifier: DOID:0080691
Synonyms: Noonan-like syndrome with loose anagen hair
Parent terms: is a RASopathy; is a loose anagen hair syndrome; is a Noonan Like Syndrome
Child terms with annotated genes: Noonan syndrome-like disorder with loose anagen hair 1 (1); Noonan syndrome-like disorder with loose anagen hair 2 (1)
Evidence codes: IEA electronic annotation

Associated genes (1):
- shoc2 (SHOC2 leucine-rich repeat scaffold protein): implicated via orthology, IEA based on SHOC2 (Hsa), shoc2 (Dre)

Further genes annotated to more specific terms (1):
- ppp1cb (protein phosphatase 1, catalytic subunit, beta isozyme)
